Organism: Homo sapiens
Source: Harmonizome dataset DisGeNET Gene-Disease Associations
Set type: disease
Association: gene-disease associations curated from genetic association studies
Measurement: genetic association by data aggregation from genome-wide association and other genetic association studies

Genes (9):
MMRN1, LMAN1, F5, FGA, F3, PLG, F10, MCFD2, TFPI

Set: Factor V Deficiency
OMIM mapping confirmed by DO. [SN]. (Human Disease Ontology, DOID_2216)
Link: https://www.disgenet.org/browser/0/1/0/C0015499
